GO term: regulation of hemopoiesis
Species: Macaca mulatta
Database: Gene Ontology annotations
Description: Any process that modulates the frequency, rate or extent of hemopoiesis.
Identifier: GO:1903706
Synonyms: regulation of blood cell biosynthesis; regulation of blood cell formation; regulation of haemopoiesis; regulation of hematopoiesis
Parent terms: is a regulation of immune system process; is a regulation of cell development; is a regulation of multicellular organismal development
Regulates: regulates hemopoiesis
Child terms with annotated genes: regulation of myeloid cell differentiation (125); regulation of leukocyte differentiation (169); negative regulation of hemopoiesis (57); positive regulation of hemopoiesis (104); regulation of osteoclast development (5)
Aspect: biological process
Evidence codes: IBA biological aspect of ancestor; IEA electronic annotation

Genes annotated directly (1):
- GFI1B (growth factor independent 1B transcriptional repressor): involved in, IBA

Genes annotated directly: involved in, IEA (8):
THPO, ATG7, CDC20, STAT5A, PTN, MYSM1, NOTCH2, STAT5B

Further genes annotated to more specific terms (219):
ABCB10, ABL1, ACVR1B, ACVR2A, ADIPOQ, AGER, AMBRA1, ANXA1, AP3B1, APCS, ASCL2, ATP11C, AXL, BCL6, BMP4, BRD1, BRD2, C1QC, CASP8, CBFB, CCL3, CCR1, CCR2, CD4, CD46,
CD69, CD74, CDC73, CDK6, CEBPB, CLEC12A, CLPTM1, CNOT4, CORO1C, CRTAM, CSF1, CSF3, CTLA4, CTR9, DCSTAMP, DDRGK1, DLK1, DUSP10, EEIG1, EIF6, EP300, ETS1, EVI2B, FADD, FANCA,
FAXDC2, FBN1, FBXW7, FCRL3, FES, FOXJ1, FOXN1, FOXO3, FOXP1, FOXP3, GAS6, GATA1, GATA3, GLI3, GPR137, GPR137B, GPR55, HAX1, HCLS1, HMGB2, HOXA5, HOXA7, HOXA9, HOXB8, HSF1,
HSPA9, IFNB1, IFNG, IFNL1, IHH, IKZF3, IL12B, IL17A, IL17D, IL18, IL2, IL23A, IL27, IL34, IL36B, IL4, IL4I1, INHBA, INPP5D, IRF1, ISG15, KAT5, KAT7, KCNK18, KDM1A,
KLF13, KLHL25, LAG3, LDB1, LEF1, LEO1, LILRB1, LOC720054, LOXL3, LRRC17, MAFB, MALT1, MAMU-DRA, MAPK14, MDK, MED1, MEIS1, MEIS2, MIMS2, MMP14, MTOR, MTURN, MYB, MYC, NCKAP1L,
NFAM1, NKAP, NLRP3, NXPE3, OPA1, P4HTM, PAF1, PCID2, PCK1, PF4, PIK3R6, PITHD1, PLA2G3, POU4F1, POU4F2, PPARGC1B, PRDM1, PRELID1, PRKCZ, PRKDC, PRMT1, PRXL2A, PTK2B, QKI, RAB7B,
RAG1, RARA, RASGRP1, RBFOX2, RBM15, RC3H1, RC3H2, RCOR1, RHEX, RHOA, RHOH, RIPK1, RUNX1, RUNX3, SART1, SCIN, SETD1A, SFRP1, SHH, SIGLEC15, SKIC8, SMAD7, SOCS1, SOCS5, SOX13,
SOX4, SPI1, STAC2, STAT1, STAT3, SYK, TAL1, TAOK3, TAPBPL, TBX21, TCTA, TESC, TFE3, TGFB1, TLR9, TM4SF19, TMEM131L, TMEM176B, TMEM178A, TMEM64, TNF, TNFAIP6, TNFRSF11A, TNFSF11, TNFSF9,
TOX, TRAF6, TREM2, UBASH3B, VNN1, VSIR, XBP1, ZAP70, ZBTB1, ZBTB16, ZBTB7B, ZC3H12A, ZC3H8, ZFP36, ZFP36L1, ZFP36L2, ZFPM1, ZMIZ1, ZNF16
